Organism: Drosophila melanogaster
Source: FlyEnrichr library GO Biological Process 2018
Set type: genes annotated to a Gene Ontology biological process

Genes (140):
Acn, Prp31, nonA-l, CG2931, tra2, U2af38, RnpS1, CG1965, Pnn, Cdc27, SmD3, Bug22, CG3436, obe, lost, Cypl, Sf3b5, ps, CG3198, lark, l(2)37Cb, CG6610, CG2685, CG11808, qkr58E-1,
CG4849, Isha, CG30122, Cbp20, CG12343, CG31368, CG4291, rin, CG5877, cactin, exu, Brr2, Rbp1-like, Sf3b3, CG15747, CG6015, LSm3, Prp6, CG3294, Syp, Veneno, CG31922, Sf3b2, cyp33, LSm7,
CG14641, Spf45, Ars2, CG8079, sm, Smu1, Phf5a, SmE, Pep, Sxl, Srp54, CG17187, Prp16, CG4887, kin17, CG7564, CG4935, CG5986, Sf3b6, Prp5, CG1677, hoip, CG5641, Cdc5, Dim1,
Ref1, CG9667, snRNP-U1-70K, yps, hfp, SNRPG, SF1, abs, Sf3a1, Caper, SmD1, barc, Hsc70-4, Slu7, B52, Es2, CG3225, tbrd-1, noi, Mtr4, CG7483, LSm1, nonA, Zn72D, SmF,
Sf3a2, Sf3b1, CG17266, Prp38, SmD2, CG10418, REG, Neos, CG6066, pea, PQBP1, U2af50, Cdc2rk, CG11586, Dhx15, CG6209, Prp40, CG34334, CG5808, snRNP-U1-C, sip1, CG6179, Bin1, SF2, ytr,
CG7907, Mettl3, Rack1, SmB, Pabp2, CG16865, Rm62, Spf30, Srrm1, Smn, mdlc, aub, x16, CG6686, Prp4k

Gene list: RNA splicing, via transesterification reactions with bulged adenosine as nucleophile (GO:0000377)
